# phosphoglycerate kinase activity

Organism: Escherichia coli K-12
Source: Gene Ontology annotations
Aspect: molecular function
Evidence codes: IBA biological aspect of ancestor; IDA direct assay; IEA electronic annotation

Catalysis of the reaction: 3-phospho-D-glycerate + ATP = 3-phospho-D-glyceroyl phosphate + ADP + H+.

Genes annotated directly (1):
- pgk (phosphoglycerate kinase): enables, IDA PMID:4932978; IEA; IBA

Identifier: GO:0004618
Parent terms: is a kinase activity; is a phosphotransferase activity, carboxyl group as acceptor
